fewer eggs laid
Caenorhabditis elegans, WormBase phenotype annotations

Animals lay fewer total number of eggs over the lifetime of the animal.

Identifier: WBPhenotype:0001905
Parent terms: is a egg laying variant

Genes whose perturbation gives this phenotype (40):
- wve-1 (WH2 domain-containing protein;Wiskott-Aldrich syndrome protein family member): (RNAi) WBPaper00035252
- ser-1 (G-protein coupled receptors family 1 profile domain-containing protein): (allele) WBPaper00028900
- rpb-3 (DNA-directed RNA polymerase RpoA/D/Rpb3-type domain-containing protein): (RNAi) WBPaper00044530
- rpc-2 (DNA-directed RNA polymerase subunit beta): (RNAi) WBPaper00044530
- gex-3 (Membrane-associated protein gex-3): (RNAi) WBPaper00035252
- F39B2.5 (SH2 domain-containing protein): (allele) WBPaper00051536
- tph-1 (Biopterin-dependent aromatic amino acid hydroxylase family profile domain-containing protein): (allele) WBPaper00028900
- sdhd-1 (Putative succinate dehydrogenase): (RNAi) WBPaper00040490
- rpc-1 (DNA-directed RNA polymerase subunit): (RNAi) WBPaper00044530
- rpb-5 (DNA-directed RNA polymerases I, II, and III subunit RPABC1): (RNAi) WBPaper00044530
- rft-1 (Riboflavin transporter rft-1): (RNAi) WBPaper00046793
- spp-5 (Saposin B-type domain-containing protein): (RNAi) WBPaper00035289
- sdhb-1 (Succinate dehydrogenase): (RNAi) WBPaper00040490
- rft-2 (Riboflavin transporter;Riboflavin transporter rft-2): (RNAi) WBPaper00046793
- pkc-1 (Protein kinase C;Protein kinase C-like 1B): (allele) WBPaper00031535
- cpl-1 (Cathepsin L-like): (RNAi) WBPaper00005099
- madd-2 (E3 ubiquitin-protein ligase TRIM9): (allele) WBPaper00038152
- mdt-15 (Mediator of RNA polymerase II transcription subunit 15): (allele) WBPaper00031850; (RNAi) WBPaper00027365
- rpac-40 (DNA-directed RNA polymerases I and III subunit RPAC1): (RNAi) WBPaper00044530
- mev-1 (Succinate dehydrogenase cytochrome b560 subunit, mitochondrial): (RNAi) WBPaper00040490
- elo-2 (Long chain fatty acid elongase 2): (RNAi) WBPaper00031804
- gex-2 (Cytoplasmic FMR1-interacting protein homolog): (RNAi) WBPaper00035252
- rpc-25 (DNA-directed RNA polymerase III subunit RPC8): (RNAi) WBPaper00044530
- ZK1290.18 (ncRNA): (allele) WBPaper00028900
- fat-2 (Delta(12) fatty acid desaturase fat-2;Fatty acid desaturase): (RNAi) WBPaper00031804
- egl-8 (1-phosphatidylinositol 4,5-bisphosphate phosphodiesterase;1-phosphatidylinositol 4,5-bisphosphate phosphodiesterase beta egl-8;Phosphoinositide phospholipase C): (allele) WBPaper00031535
- ama-1 (DNA-directed RNA polymerase II subunit RPB1): (RNAi) WBPaper00044530
- abts-1 (Anion exchange protein): (allele) WBPaper00038249
- ncx-2 (Calx-beta domain-containing protein;Sodium/calcium exchanger membrane region domain-containing protein): (RNAi) WBPaper00043925
- rpoa-2 (DNA-directed RNA polymerase I subunit RPA2 homolog): (RNAi) WBPaper00044530
- B0035.20 (ncRNA): (allele) WBPaper00051536
- chp-1 (Cysteine and histidine-rich domain-containing protein 1): (RNAi) WBPaper00003759
- mtcu-1 (TrmE-type G domain-containing protein): (allele) WBPaper00051536
- C36B1.14 (Cysteine-rich PDZ-binding protein): (RNAi) WBPaper00044530
- mtcu-2 (Protein MTO1 homolog, mitochondrial): (allele) WBPaper00051536; (RNAi) WBPaper00051536
- mttu-1 (putative mitochondrial tRNA-specific 2-thiouridylase 1): (allele) WBPaper00051536
- fat-6 (Delta(9)-fatty-acid desaturase fat-6): (RNAi) WBPaper00031804
- hach-1 (3-hydroxyisobutyryl-CoA hydrolase, mitochondrial): (RNAi) WBPaper00044530
- rpb-2 (DNA-directed RNA polymerase II subunit RPB2): (RNAi) WBPaper00044530
- sbp-1 (Processed sterol regulatory element binding protein sbp-1): (RNAi) WBPaper00035503
